L-glutamate N-acetyltransferase activity, acting on acetyl-CoA as donor
Xenopus laevis, Gene Ontology annotations

Catalysis of the reaction: L-glutamate + acetyl-CoA = N-acetyl-L-glutamate + CoA + H+.

Identifier: GO:0004042
Synonyms: acetyl-CoA:L-glutamate N-acetyltransferase activity
Parent terms: is a L-amino-acid N-acetyltransferase activity
Aspect: molecular function
Evidence codes: IEA electronic annotation

Genes annotated directly (1):
- nags.L (N-acetylglutamate synthase L homeolog): enables, IEA
